Organism: Homo sapiens
Source: Gene Ontology annotations
Aspect: molecular function
Evidence codes: EXP inferred from experiment; IDA direct assay; IEA electronic annotation

Genes annotated directly (1):
- SQOR: enables, IDA PMID:25225291; EXP PMID:32160317; IEA

GO term: glutathione-dependent sulfide quinone oxidoreductase activity
Catalysis of the reaction: a quinone + glutathione + H+ + hydrogen sulfide = a quinol + S-sulfanylglutathione.
Identifier: GO:0106436
Parent terms: is a oxidoreductase activity, acting on a sulfur group of donors, quinone or similar compound as acceptor
